Organism: Xenopus laevis
Source: Xenbase phenotype annotations

Genes whose perturbation gives this phenotype (1):
- il11ra.L (interleukin 11 receptor subunit alpha L homeolog): CRISPR PMID:35115663

Phenotype: absent regenerating tail
Absence of regenerating tail.
Identifier: XPO:0103311
Synonyms: missing regenerating tail
